Organism: Nakaseomyces glabratus CBS 138
Source: Gene Ontology annotations
Aspect: cellular component
Evidence codes: IEA electronic annotation

Genes annotated directly (2):
- SSK2 (mitogen-activated protein kinase kinase kinase SSK2): part of, IEA
- TDH3 (glyceraldehyde-3-phosphate dehydrogenase (phosphorylating) TDH3): part of, IEA

GO term: Mcs4 RR-MAPKKK complex
A protein complex that consists of a phospho relay component and a MAPK cascade component. The complex is involved in signaling oxidative stress and osmostress.
Identifier: GO:1990315
Parent terms: is a protein-containing complex
